Disease: Carnitine palmitoyl transferase II deficiency, severe infantile form
Species: Homo sapiens
Database: Orphanet rare diseases and associated genes
Description: The severe infantile form of carnitine palmitoyltransferase II (CPT II) deficiency, an inherited disorder that affects mitochondrial oxidation of long chain fatty acids (LCFA), is the early-onset form of the disease.
Identifier: ORPHA:228305
Parent terms: is a Carnitine palmitoyltransferase II deficiency

Associated genes (1):
- CPT2 (carnitine palmitoyltransferase 2): disease-causing germline mutation(s)
